# KCMF1 (potassium channel modulatory factor 1)

Organism: Homo sapiens
Source: ChEA3 tissue library, liver
Content: genes co-expressed with the factor in samples of this tissue

Co-expressed genes (300):
VDAC2, BTG3, WDR45B, PGAM1, ENO2, LDHA, STRAP, TMSB10, BZW2, NMB, TLCD3A, NIPA2, CLIC1, RAE1, ANXA2, RAC1, MCU, RUNDC1, EIF3I, DSTN, ALDOA, GRSF1, RALA, ARPC1A, NBL1,
LDAF1, RALB, PGK1, IFNGR2, ENOPH1, GAPDH, TMEM165, LRRC42, MED10, IGBP1, YWHAQ, FHL2, NETO2, SERPINB6, S100A11, ATP6V1D, NOA1, ATP6V1H, RIPK2, VDAC1, ASPHD2, DCTN2, JPT1, TAX1BP3, LCMT1,
LPCAT4, BTBD10, HILPDA, TPI1, CNOT8, ING2, MYL12B, PPP2CA, BTF3, PLP2, TRIM16, SNX7, GTF2E2, RAN, PSMD8, RHNO1, EGLN3, AACS, RHOA, OSER1, STC2, CXCL3, AP1S3, PSMA1, PLIN3,
PRELID3B, DSTNP2, HMGN4, MFF, HK2, TUBB4B, UBE2E3, SLC35E4, DDIT4, SBDSP1, BFAR, RARS1, UBE2D2, ELOVL1, SMS, ATP1B3, DRAM2, RHOC, SMAGP, ANXA3, DDX50, PDZD11, SYN2, VAMP3, S100A6,
KCNN4, S100A10, DUSP12, ZNF581, ACOT9, SLBP, RNF4, FDFT1, ATP6V1E1, PIGS, UBC, TSPAN3, OSMR, TNFRSF11A, AP1M2, STK24, ARPC2, C12orf75, USP39, TRAF3IP2, GLTP, UBE2I, TIMM22, CDR2L, CREG2,
MBOAT7, ERO1A, RTCA, EIF4A3, YBX3, RRAS, SNRPA1, ADM, CCT8, PRSS8, NIPSNAP2, TMBIM1, TMEM54, RTN3, PPP1R14C, SUMO3, SLC2A6, PRXL2B, TSPO, TMED3, SYPL1, ZDHHC3, BZW1P2, BAG5, PHLDA2,
MSANTD3, AAGAB, CFAP96, GARS1, COA8, CCT4, PSMD10, PFDN1, VLDLR, SH3GLB1, CLTA, PRAF2, SESTD1, KPNA2, TSG101, CDC42EP2, PIERCE1, RTRAF, SLC16A5, RAB11FIP5, SLC75A1, CAPG, UBE2Z, ABITRAM, RAB22A,
ITGB1BP1, COPS8, PEDS1, GIPC1, EMC8, ARF1, GAPDHP1, ACTL6A, CD9, SDR16C5, GGPS1, SF3B6, METAP1, CANT1, HACD1, RHEB, KARS1, DCUN1D5, PNMA1, LGALS3, CIAPIN1, ABHD17C, ULBP2, IL1A, PDLIM7,
B9D2, DRG1, GSKIP, CHMP4C, WRNIP1, DDA1, STN1, PAM, UTP11, GLB1L2, KRT19, OLA1, PTGES3, SUMO2, PTPN1, DYNLT1, ENO1, PPARG, PKP3, MCUB, CCT2, VAPA, MARCKSL1, TOMM34, CRTAP,
PRICKLE3, REEP4, RTL8B, MEAK7, CFL1, BHLHE41, SERTAD3, FTSJ1, SLC35F2, RPS2P5, GPI, PKM, PPIA, AP3S1, SLC52A2, TSEN34, CCT6A, SFXN3, AP2S1, BAK1, ARPC3, CCNI, RPL13AP20, METTL9, SDCBP,
NELFE, BIK, C19orf33, WDR54, SNRNP27, SFT2D1, ATP6V0E1, PWP1, LEMD1, SLCO4A1, LEP, TUBAL3, AKIP1, VGLL4, PFKM, FBLIM1, SELENOW, ANXA2P2, RAB34, DNTTIP1, PREP, SAE1, GCNT3, GFPT2, SLC10A3,
FARSB, SLC1A5, AIDA, CXCL1, RP11-314N13.10, TM4SF1, FTH1, ATRAID, NRIP3, SLC35E1, CAMLG, YIPF5, NABP2, PPME1, RPL15, CDK7, NRBP1, STYK1, IER3, PTPRR, SBDS, KLF5, BOD1, TWF1, SLC25A3
